Familial idiopathic basal ganglia calcification
Homo sapiens, Enrichr library Rare Diseases AutoRIF ARCHS4 Predictions

Set type: genes associated with a disease
Resource: https://amp.pharm.mssm.edu/geneshot/

Genes (200):
TBC1D9B, DVL3, GAA, SPTBN1, PTPN23, ZC3H7B, SDF4, ATRN, LSS, NECTIN2, FLII, MPRIP, PLXNB2, CENPB, BLTP2, PIP5K1C, KIFC3, EPAS1, C4A, NOMO1, TNS3, BCL2L2, NDST1, SEC61A1, CYFIP1,
RHOC, RAB11FIP5, NAGLU, NPLOC4, BOK, PARVA, AKT1, ARHGEF11, MYOF, CAPN1, NACC2, C3, GPR107, TAOK2, PKM, LGALS3BP, MEGF8, APH1A, HTRA1, LAMP1, MMP14, LRP10, ECE1, NCOR2, LRP1,
SPTAN1, MOGS, PRKACA, PRNP, ANO6, TM9SF4, CRIM1, ACTN1, TMEM127, ARHGEF17, NIBAN2, H6PD, AP2M1, DYNC1H1, MYH9, PIEZO1, ZDHHC5, CERS2, SCARB2, GNB1, STEAP3, LRRC59, LAMB2, PXDC1, OGDH,
ATN1, ITGB5, RRBP1, CLPTM1, KIF1C, TMEM184B, SMTN, CAVIN1, SH3PXD2A, CD151, CAPNS1, PRKCSH, MRC2, CTNNA1, RAB5C, TIMP2, INF2, OSMR, COL18A1, CRTAP, MINK1, GANAB, CDC50A, EXOC7, ATP2A2,
MAP4, MGAT4B, DNAJC5, INPPL1, FLNB, PTTG1IP, BAG6, UPF1, MTSS2, NUCB1, SCAF1, TSPAN4, EPHX1, LAMC1, CNOT12, PLXNA1, SNX33, SUPT6H, FN1, CHPF2, PC, LASP1, ABL1, SLC39A7, ARHGAP35,
AKT1S1, TSPAN9, FAM168B, PTPA, SQSTM1, TRAM2, CEP170B, DAB2IP, GALNT2, NOP9, CHPF, COPG1, DAG1, BCAR1, CTNND1, GPC1, C6orf89, TMEM63B, CALR, SPSB1, ACTN4, SLC12A4, ADD1, CDC42BPB, ADAM9,
SEC16A, SLC4A2, POR, CTIF, SHC1, PLOD3, FKBP10, MAN1B1, PLEKHM2, AGPAT3, TNS2, SURF4, LRP5, ADIPOR2, CAPN2, TPCN1, CFB, APLP2, ALDH4A1, TPD52L2, EVC, TFE3, NFE2L1, LMNA, ANKRD52,
CHMP4B, ITGB1, RUSF1, GRINA, NID1, LAMB1, HDLBP, MYO1C, PLOD1, CD81, CDC42EP1, GLUD1, NHERF2, EHD2, GBF1, NOMO2, TMBIM1, P4HB, PVR, CLUH, KIRREL1, WDR1, ERGIC1, ERF, SMG5
